# focal nonepidermolytic palmoplantar keratoderma 2

Organism: Drosophila melanogaster
Source: Alliance of Genome Resources disease annotations
Evidence codes: IEA electronic annotation

A focal nonepidermolytic palmoplantar keratoderma that has material basis in heterozygous mutation in the TRPV3 gene on chromosome 17p13.2.

Associated genes (1):
- nan (nanchung): implicated via orthology, IEA based on TRPV3 (Hsa)

Identifier: DOID:0111711
Synonyms: FNEPPK2
Parent terms: is a autosomal dominant disease; is a focal nonepidermolytic palmoplantar keratoderma
